# regulation of cell-cell adhesion (GO:0022407)

Organism: Drosophila melanogaster
Source: FlyEnrichr library GO Biological Process GeneRIF
Set type: genes linked to the term through PubMed papers that mention both

Genes (15):
cno, Dhc64C, dia, Fas2, hid, hpo, Lis-1, Mhcl, nudE, Rab11, Rap1, rols, shg, tutl, Zasp52
